Organism: Homo sapiens
Source: Harmonizome dataset GeneRIF Biological Term Annotations
Set type: biological term
Association: gene-biological term associations from literature-supported statements describing functions of genes
Measurement: association by literature curation

Genes (27):
- PF4 (platelet factor 4)
- ATAT1 (alpha tubulin acetyltransferase 1)
- RHOA (ras homolog family member A)
- NME1 (NME/NM23 nucleoside diphosphate kinase 1)
- DRD1 (dopamine receptor D1)
- EFNB1 (ephrin B1)
- HTT (huntingtin)
- PIK3CD (phosphatidylinositol-4,5-bisphosphate 3-kinase catalytic subunit delta)
- CXCR4 (C-X-C motif chemokine receptor 4)
- DRD2 (dopamine receptor D2)
- PRG4 (proteoglycan 4)
- SMARCA1 (SNF2 related chromatin remodeling ATPase 1)
- RYR3 (ryanodine receptor 3)
- ACTA1 (actin alpha 1, skeletal muscle)
- PLD2 (phospholipase D2)
- SLC6A3 (solute carrier family 6 member 3)
- VLDLR (very low density lipoprotein receptor)
- GNRHR (gonadotropin releasing hormone receptor)
- CXCL12 (C-X-C motif chemokine ligand 12)
- CDH5 (cadherin 5)
- ZC3H14 (zinc finger CCCH-type containing 14)
- PF4V1 (platelet factor 4 variant 1)
- C2CD4A (C2 calcium dependent domain containing 4A)
- TRPV1 (transient receptor potential cation channel subfamily V member 1)
- VAPB (VAMP associated protein B and C)
- SLC5A5 (solute carrier family 5 member 5)
- LRRK2 (leucine rich repeat kinase 2)

Gene list: locomotion
Self-propelled movement of a cell or organism from one location to another. (Gene Ontology, GO_0040011)
